Organism: Aspergillus nidulans FGSC A4
Source: Gene Ontology annotations
Aspect: biological process
Evidence codes: IEA electronic annotation

Genes annotated directly (1):
- ANIA_06251 (polyphosphatase DDP1): involved in, IEA

GO term: diadenosine polyphosphate catabolic process
The chemical reactions and pathways resulting in the breakdown of diadenosine polyphosphate, a derivative of the nucleoside adenosine with phosphate groups attached.
Identifier: GO:0015961
Synonyms: diadenosine polyphosphate breakdown; diadenosine polyphosphate catabolism; diadenosine polyphosphate degradation
Parent terms: is a nucleotide catabolic process; is a diadenosine polyphosphate metabolic process
Child terms with annotated genes: diadenosine pentaphosphate catabolic process (1); diadenosine hexaphosphate catabolic process (1)
